# Spinal Fractures

Organism: Rattus norvegicus
Source: Rat Genome Database disease ontology annotations
Evidence codes: ISO sequence orthology

Broken bones in the vertebral column.

Genes annotated directly (9):
- Adipoq (adiponectin, C1Q and collagen domain containing): susceptibility, ISO PMID:24570271
- Bglap (bone gamma-carboxyglutamate protein): ISO PMID:19641839 | disease progression, ISO PMID:12697366
- Cer1 (cerberus 1, DAN family BMP antagonist): susceptibility, ISO PMID:19113921
- Esr1 (estrogen receptor 1): susceptibility, ISO PMID:12915669
- Igfbp3 (insulin-like growth factor binding protein 3): ISO PMID:9258758
- Lepr (leptin receptor): susceptibility, ISO PMID:17243864
- Runx2 (RUNX family transcription factor 2): susceptibility, ISO PMID:24570271
- S100b (S100 calcium binding protein B): ISO PMID:20304889
- Vdr (vitamin D receptor): susceptibility, ISO PMID:12915669

Shown not to apply (1):
- Esr1 : no association, ISO PMID:12183765

Identifier: DOID:9002407
Synonyms: Hangman's Fracture; Hangman Fracture; Spinal Fracture
Parent terms: is a Spinal Injuries; is a Bone Fractures
